cellular hyperosmotic response
Bos taurus, Gene Ontology annotations

Any process that results in a change in state or activity of a cell (in terms of movement, secretion, enzyme production, gene expression, etc.) as a result of detection of, or exposure to, a hyperosmotic environment, i.e. an environment with a higher concentration of solutes than the organism or cell.

Identifier: GO:0071474
Synonyms: cellular HOG response; cellular hypertonic response; cellular response to hypertonicity
Parent terms: is a hyperosmotic response; is a cellular response to osmotic stress
Aspect: biological process
Evidence codes: IBA biological aspect of ancestor; IEA electronic annotation; ISS sequence or structural similarity

Genes annotated directly (2):
- AQP1 (aquaporin 1): involved in, ISS
- OXSR1 (oxidative stress responsive kinase 1): involved in, IBA; IEA

Genes annotated directly: involved in, IEA (5):
A0AAA9TJD5, EPO, A0AAF6YHR7, WNK3, WNK1
